Set: FOSL2::JUNB
Species: Homo sapiens
Database: Harmonizome dataset JASPAR Predicted Human Transcription Factor Targets 2025
Link: https://jaspar.elixir.no/matrix/MA1139.2
Set type: transcription factor
Association: target gene-transcription factor associations predicted using known transcription factor binding site motifs
Measurement: association by computational motif search

Genes (2500):
H4C15, H2AC11, RUNDC3B, H3C7, AKR1C1, GYG2, PRR20E, ZKSCAN3, FAM25G, NLRP4, CRLF2, CRIPTO3, COPS5, IL9R, FMC1-LUC7L2, CHGA, SLC22A7, OR14A2, VPS72, DUSP12, MRPL37, SFTPA2, SPATA31D4, SPATA31D3, OTUB2,
SLC38A1, GTF2IRD1, SLAMF9, NDRG4, OR13C2, SPX, FABP9, FPGT-TNNI3K, IQCF1, ZC2HC1B, NT5C1B-RDH14, PCNX4, PPP2R3B, ANGEL1, TMEM247, TCEAL7, ZNF24, WBP2NL, KLC3, DDX18, DNPEP, MYH15, ZNF185, RAD17, ATAD1,
PGAP1, SMR3B, IL36G, ADH7, TMEM219, SMARCAL1, ZNF22, RNASE7, IL17F, NLRP8, FZR1, MMP12, PP2D1, KRTAP5-7, ASCL4, IL15, CLCA2, DHX34, PADI1, DIO2, ASDURF, SMIM20, PMEL, IL33, PNKD,
NME2, PCDHA5, CFAP73, CYP3A7-CYP3A51P, RELA, MPZ, CABP5, RNF7, SPAG4, GAPDHS, VASP, SOCS4, RBPJ, ACTBL2, GLT6D1, CDC73, GABARAPL1, SLC35B3, PTRH2, LBP, NUP35, NANOS3, ZNF138, SGK3, RNF148,
XAGE1A, CD180, SPATA7, CSNK1G3, PMPCB, ANK2, CYLC2, SLMAP, UBE2B, GPD2, BDNF, KRTAP4-8, FGB, PXDNL, SYNE2, GLIS3, BBC3, FOXK2, MX1, DKK4, CHURC1-FNTB, SLC22A10, CD22, CAV2, OR10H4,
CTR9, BPY2B, BPY2, OR13C5, OR10A6, EMP1, TRAPPC3L, OR11H7, DEFB103B, KRTAP6-1, NOL6, ZNF234, IL20, TMPRSS15, NTNG2, HLA-DQB2, RBMS2, PCDHA9, CDCA4, BPNT1, CLEC1B, SERPINA9, ANKFN1, RUNX2, CD68,
USP25, HLA-DQA1, DDO, PTTG2, BBS2, GAGE12B, EMC10, HECA, GPR3, NRXN1, AKAP17A, OR7D2, PDCD1LG2, RBM3, NLRP1, GZMB, TLR4, PPP1R15A, RGPD1, SNAPC5, TRMT10A, ROPN1B, CEP95, CREB3L4, ENTHD1,
OPN1MW3, COX7B2, ATP7A, PGK1, AMOTL1, OR2T6, IBSP, ZXDB, MOGAT1, DISP1, SERPINA2, ZNF146, UGT2B15, N4BP3, SMCO2, PPM1B, SLC25A36, LRRC74A, CYB5R2, PLPP6, PRSS23, SLC41A3, KCTD18, MAGEB5, ZC3H3,
MYZAP, APEX1, DUT-AS1, PRPF38B, RNF212B, TBC1D3G, LTN1, ANKRD22, PRAMEF11, SCIMP, CHD1L, LRRC28, TMIGD3, ZBED1, DHRSX, VIT, C1D, SPDYE8, SSBP1, LPXN, OR6K6, SCYGR2, OR10K1, KLF18, OR6K3,
OR2B3, ARSG, VTA1, DCUN1D1, POLR1B, GSTO2, IL31RA, RHOJ, XPOT, ISCA1, ALKBH7, TAF11L11, FAM170A, CENPS-CORT, TMEM209, IL3RA, TEX50, SPACA4, LOC100996750, SNAP47, CD163L1, ZNG1F, OR11H1, OR11H12, ARL14EPL,
TRAPPC8, MICALL1, CYB5B, NEU2, ASMT, N4BP1, AGAP4, TRIM6-TRIM34, CNOT6, ZNF548, UFC1, TAS2R4, MUL1, COPS3, PBX1, GCC1, HERC6, TMPRSS4, FETUB, OR52B2, CDKL3, ATF7IP2, TDRD3, OVCH2, NLRP11,
IQCF5, DUSP28, RIMBP2, OTOL1, DDHD2, CHMP5, SLFN14, TEX13D, PRAMEF26, SPANXN1, OR4F15, RGS2, PCDHGC5, PI3, EIF5AL1, MRPS16, DHDDS, OR51E2, OR51C1, SLC15A5, THUMPD3, SRGAP2, P2RY8, ACVRL1, TINAG,
H3-5, CSDE1, ANKRD20A1, GNRH1, MGP, NAB1, ACR, SCG5, GTF2E2, POTEF, IL3, CAPN2, REP15, PRPS1L1, OR10G7, ATP10B, LHFPL2, ETDB, BCL2A1, UBAP1L, DYNLT3, CASP14, TNFSF8, VKORC1L1, OR5AK2,
DEFA4, TAAR9, EREG, SOAT2, GCLC, CXXC1, PRAMEF10, NBPF19, MPP7, OTULIN-DT, IGF1, SELENOP, PDE4C, FRMPD2, ODAPH, LRRC53, CD84, TNFSF13B, KRTAP9-9, IL36R, COX8A, IL1A, GBP5, OR10R2, SUV39H1,
RNASE1, KLRC3, CEACAM1, TMEM67, DIDO1, ROS1, IARS1, IL26, HPCA, SLC6A18, CNDP2, RPUSD2, KRTAP19-8, DEFB103A, PATE3, BRIP1, RNF141, LETM2, OSTN, MLLT11, ZNF891, ZNF10, OR5AS1, BAAT, OR52N4,
LINC02268, PSMD12, LIN28B, P2RX3, ELOF1, IGSF23, PRPF19, PTGDR, METTL14, PNPLA8, MGAM, CRHBP, AGXT, GBP7, C1QTNF1, OR12D1, EDDM3B, SPDYE18, TMPRSS7, CABS1, ODAM, OR5K4, USP17L10, OR4D9, MAPK13,
VEPH1, GPR15LG, ZNF479, CD163, PLAAT1, CHAMP1, SLC10A2, SOD3, BBX, TMA7B, ZNF567, OR4D10, GARIN5A, ZNF547, RFX1, ELOVL5, H3C13, ASB15, SRRM5, CSF1R, POT1, CHCHD2, TMEM144, PINX1, ZNF562,
ABCC2, P2RX7, TBC1D26, UGT2B28, TMEM39A, SIRT4, PEF1, PFKFB2, SLC19A1, YTHDC2, RNF138, GIMAP1, GIMAP1-GIMAP5, MTTP, MRPL55, TIPRL, ZNF713, WSB1, MCM10, STMN4, HPS5, BBOX1, RBM23, C3AR1, SPATA31H1,
NOLC1, DGKB, RNF182, UBE2E3, PCNP, WDR12, NBEAL1, SPATA2, CCN4, PRAMEF6, KRT17, SYNGAP1, SSU72L2, SSU72L1, SSU72L4, ZC3HAV1, OSGEP, FKBP2, CAPZA3, PLCZ1, CDK5RAP3, CCDC70, EXOG, TM9SF4, NPIPA5,
TET2, KRTAP6-3, CFH, OR10H3, PCED1B, ZNF630, MIURF, CENPW, TECPR2, CINP, TAC1, SLC61A1, IPO5, PIGA, SULT1C4, HTATIP2, PCDHB15, OR5AN1, KRTAP21-3, MAGEB2, KRTAP2-3, CACNA1D, KIFAP3, NMBR, CTAGE8,
UBC, GPR42, KRTAP9-2, FHL5, SH3GL2, TAGLN2, BCAS2, FSTL5, PSMA6, PRR5L, H2BC15, CHEK1, NOX3, PMS1, SPINK6, FAM236C, FXYD2, EPAS1, TPRX2, COLEC10, IFIT1B, LENG8, PI15, ITGB1, PAEP,
LMTK2, GABPB2, CDC42SE1, SYS1, ARSH, RLF, MAGEA3, TRMT9B, ADAMTS13, IFNA6, UTS2, ITPKC, UTY, ABCG1, TSSK1B, RPRD1A, ITIH2, FBF1, KLF9, DRAXIN, MKRN2OS, BDKRB1, SLF2, SUPV3L1, GUCA1C,
NAT8, KRTAP4-5, GLYAT, RGL4, LGALS12, KRTAP4-9, REG4, TNFAIP6, CADPS, SERPINA6, OR4K5, CEP295NL, LGALS9C, ARHGAP33, SYNPO2L, OR6S1, ATG101, SNX15, TRIM49, SCGB1D4, DAW1, LRRN4CL, VSIG2, TTK, DNAJC10,
CASD1, ZNF226, INO80B, TAF11L7, ZBED3, OR51Q1, SAXO5, MRPS35, DPEP1, MAPRE1, F2RL2, ZNF473, OR10X1, MARCHF2, ECM1, FAM209B, SRPX2, MAGEA12, CSAG1, OR4D1, TAS2R39, GABRR3, BMP10, MMP7, PVRIG,
PIK3CG, PMCH, MRPL13, TFEC, RFC3, TINAGL1, SLC36A2, TRIM15, PPIP5K2, SPATA31D1, SLC23A1, OR2I1, PROCR, TGFBR1, PRAMEF4, CECR2, SOFU1, GIPC3, IAPP, FMO5, NUP107, SCYGR10, TOM1L1, EFCAB3, PPIAL4H,
NPM1, FCGR1A, CSF1, CAPZA2, CLK4, YTHDF3, MSR1, TTC23, LONP1, ZNF217, RBAK-RBAKDN, ZNF510, RAB2B, AKAP4, FAM90A1, ERCC1, TMEM39B, SPATA19, NPRL3, TAFA2, PLIN2, YIPF1, MAGEA6, MRPS23, KRT31,
CYTH4, GPR87, RNF11, BTBD19, MAGEA2B, CSRNP3, SLC25A41, SPACA7, GPHRA, EXOSC3, C1QTNF2, MAP4K2, TBATA, BAZ2A, TSPAN6, ANTXRL, OR4C46, SLC36A3, PRPF18, TRPC1, FUT2, H1-7, XAGE5, LY6G6F, KRTAP9-8,
SLC71A2, LEMD3, EZHIP, SP2, OR8J1, NPRL2, MAGEL2, NSUN7, OR5T3, SNX29, NPIPB2, EID2B, GPC6, SCARA5, TRAF1, SLC22A14, IQCJ, PCDHGA11, KNL1, SULT4A1, CCDC172, ZNF506, CLTC, TAL2, SMPD1,
SNX27, SCGB2A2, CLEC4E, KLRC4-KLRK1, SYT14, KLKB1, CLDN18, ATP2C1, DRC11L, CD200R1, IL32, HDHD2, LRRC2, SLC25A23, RNASE12, ANKS4B, ABCC1, DMD, TEX264, RNF112, ZNF268, BIN3, DLC1, ATP13A3, RAB11A,
BCO1, PSMB11, CDH19, PLAC8L1, CCDC149, TAS2R41, DCTN4, KRTAP2-2, CATSPER1, GTF2H2C, PRAMEF8, RPS27, OR4M2B, APOH, FUBP3, GABRR2, TNS4, SIGLEC11, KPRP, NDUFB4, TRIM40, PACRG, PRAMEF9, LGI1, PSMA7,
CDH15, GSTA5, MAGEB6, PSMC2, ARHGAP19, ZNF581, ZNF580, LUZP1, MAP1LC3A, CFHR4, SLC22A2, CCL5, HGD, PRDM9, MRPL33, PPIAL4E, IL22RA2, DNAI7, NDUFB7, KRTAP9-3, CLCF1, LORICRIN, EMCN, DCAF11, FUT5,
TRIM26, PFKM, IL21R, MRPL40, HLA-G, GP6, NRBP1, SLTM, SFRP4, KCNA2, MS4A7, MS4A14, AGAP6, ACKR4, TNIP1, KIF3B, CLEC3A, DMTF1, ST18, MS4A5, UBE2NL, TMEM156, PELI2, SPAG5, AMPD2,
SPANXD, EID3, OCM2, TMEM81, MRC1, FMN2, PLCG2, HINT3, F12, KCTD11, AFF1, OR4D2, GDAP1L1, NMRK2, HYAL4, TREM1, LGMN, DOT1L, ZNF705A, IL38, FASLG, TEX36, RPL3L, SLC26A7, PLA2G4B,
EPHB3, ARMC12, SLC25A21, NXF1, VPS13A, SAP30, ATP6AP2, ARHGAP9, REG3A, BUB1, AADACL2, OARD1, PCDHA6, PRNP, THAP5, SRFBP1, SLCO2B1, FCRLB, A4GNT, SIK2, DPH3, MRO, ZFAND3, RERGL, CD36,
ANKRD42, TOMM40, EHF, IRF5, CLEC7A, ZNF197, MUC22, FOLR2, FAM110A, GPR149, CHIC1, GIMAP6, VEGFD, MMP25, IGFLR1, MEPE, OR4Q2, ANKRD42-DT, RPL17-C18orf32, ZNF485, RPL22L1, VGLL4, SIRPB1, GARIN1A, IQCJ-SCHIP1,
OR8D4, SNORC, COX7A2, TMEM265, LILRB4, CIITA, PDE8B, EPX, IMPACT, LOXL2, DNAH8, LIPH, CORO7-PAM16, OR13C9, ANXA10, DEFB129, CCDC183, UBXN4, ZNF366, SRI, HLA-DOB, CCL15, TRIM51G, TAC4, GATB,
DUSP13B, SNRNP35, KRTAP9-1, OR5B2, LILRB1, ARL4D, SEPTIN14, PSORS1C1, MAPRE2, OTOA, KRTAP10-7, DCAF8L2, TNFSF14, GKN1, ZSCAN9, OR10A4, SLC16A7, PAAF1, SFI1, OR2G2, GFM2, SRP72, ZNF627, GREM1, THSD4,
DENND6A, CACHD1, MYSM1, TREML4, OR51F2, KCNF1, ENAM, RHOD, ZNF536, KRTAP5-4, CRTAM, OR6F1, RNGTT, TTC12, KRT13, METAP2, APCS, DNASE1L3, TAAR1, S100A2, ABCA13, CD300E, VAMP4, RNF185, GRAMD2B,
ASCC1, KCNJ6, NAPG, VCX, OR52A5, ZFP37, BEST4, RASSF8, FMO1, FMO3, PTPN6, APOC3, BPIFA1, CPLX2, AGO3, CYP27A1, RNF223, LRRTM3, C4BPB, OR13D1, CRNN, ARSF, TRIM77, MCAT, LILRA6,
P4HA3, TTR, ATP9B, RNF44, ISG15, WFDC3, DNTTIP1, ADNP2, ACAD9, RBM14-RBM4, CCL8, NRBF2, SARAF, ARL17B, RSL24D1, OR6A2, SLC41A2, SPATA24, RND3, COLGALT1, CSNK1G2, MAGOHB, CDC5L, GREM2, STK38L,
JOSD1, AHCYL1, ZNF184, ACOX3, IZUMO1, MMAB, CFAP44, OGT, LELP1, POGLUT1, HSFX2, ISX, PRC1, FOSB, GTF2H1, SEPTIN7, IRGQ, NUF2, MOV10L1, PRRG4, AVEN, MTHFSD, NEK1, LRRC8C-DT, SSU72,
FFAR3, IGFL1, RIPK1, CST9L, ITFG2, STAM, DYNLT4, TSC1, TEDDM1, CPNE8, AGR3, OR56A5, SLC38A3, ENKUR, TM2D1, DST, HNRNPH2, ARSI, CLCN3, MPZL3, RABIF, REG1A, RPS3, SLC9B1, INTS7,
DTL, RAB43, ZDBF2, UGT2B10, OR51A2, USP8, BTNL2, ZNF512, STEAP1B, BIRC2, FANCD2, THAP3, RIMS1, AIG1, ADGRG3, MAFG, TSPYL6, PLG, UBQLN3, ZFHX3, SIDT1, CPM, CCRL2, MS4A4E, CNN1,
SPDYE1, PORCN, ACP2, MED30, ACD, PARD6A, CCDC121, ACTL7B, FSHB, OXSR1, COA6, FMO4, OR4F17, AREG, CIMIP7, ZNF623, ADIPOR2, CCDC198, IYD, LGALS7B, LRRC31, DOP1B, ZFP91, HNRNPCL4, HTR3A,
UBA5, ETV2, WNT16, GALP, ICA1, HADH, ATP6V0A4, DESI2, SCPEP1, BPIFA3, PNN, SEC24C, IGFBP2, UBXN10, OR4N4, OR4N4C, HFE, OR2L3, EPS8L3, SKOR2, HOXC10, DCSTAMP, OR5D14, NEO1, HBP1,
CBLL1, TMEM150B, METTL22, MOCS2, FPR2, WDR37, SLC38A8, LNC-LBCS, NUP133, FRMD4A, VPS33A, SELENOK, CIBAR1, CEP164, WBP11, LCA5, DNAH1, CDRT4, HAPLN1, PNLIPRP1, SYP, MPIG6B, MRGPRX2, SLC35C1, VAMP7,
SEMA4C, SIGLEC7, ZFYVE26, KRTAP10-12, DDX42, CASP1, TSLP, ADCK5, FAM216B, GARIN1B, CPB2, OR13A1, LDHA, CXCL17, SBSN, SFTA2, SPRR3, PPDPFL, ZNF511, CBY2, PSKH1, SLFNL1, MRPL45, SPINK7, ORMDL1,
WDR70, UTP23, ZNF334, PRMT1, SEPTIN2, TRIB1, FGF13, SLC2A14, PTPN11, SCOC, SNPH, SPDYE2, ATAD3A, CHMP4B, C4BPA, CEACAM21, AKAP12, BRCA2, DCDC2B, OR56B1, CCDC200, PRR23D2, TNFRSF11B, PBK, KBTBD8,
NTS, CYP2A6, SMIM21, FCMR, TUBA3C, CHST7, TXN2, AMZ1, MUC3B, LSMEM1, PPIAL4G, NOC3L, GDNF, FUCA2, UHRF1, ARRDC5, ZNF175, MAGEB6B, SNRNP200, HSFY1, WASHC2A, WASHC2C, SLC46A1, OR2C3, STARD3NL,
OR2T5, ADCYAP1, NR4A3, ACSF3, TTBK1, GPX8, IL10RA, RBM25, CCDC152, REXO2, ASB9, KLHL8, CCNB1IP1, SPDL1, DGUOK, FGL2, BCS1L, SLC28A1, PRAMEF20, STAP1, DYM, NREP, CYLC1, TBC1D3I, CCDC148,
FGF7, EIF1B, EEF1AKMT3, APPL2, RARB, HABP2, EDC3, PCSK9, TMCO2, NTRK1, ZFY, MAP1LC3C, VAPB, KRTAP19-4, BAZ2B, KIF5A, TRIM69, CBR3, NUCKS1, NKIRAS1, EQTN, FOXA1, MOSPD3, NDUFA6, TH,
PILRA, ABCA12, CDC42EP1, SLC35B4, EMC4, ECH1, TDRD15, SLU7, TRAPPC6A, CCL3, KRTAP10-11, ZNF675, ODF1, REELD1, ISG20L2, KRTAP4-11, ANKRD37, FAM110B, TNFSF11, MYOCOS, SPDYE2B, OCEL1, BTNL3, BPY2C, FAM81B,
CEP85L, LYRM9, NMUR2, PKIB, SERINC1, UBE2V1, KRTAP19-3, SETD7, OR5W2, NHERF2, CHRNB3, ANKRD61, ADAMDEC1, CRK, TMSB4X, DUSP14, IST1, MPV17, BPIFC, CLDN14, LCNL1, BET1, H3-3B, PNPLA4, SPRR2D,
INTS8, EYA1, ZC3H11C, CLDN2, TMPRSS11F, GIMAP5, PTMS, FGFBP2, TMEM92, LYST, SDHAF4, FKBP15, LYSMD3, HJV, LZTS1, DEPDC1, CPXM2, SLC47A1, DTNA, OR2B11, MFAP4, SRD5A3, RPL6, CAMKK1, MOGAT3,
TMEM260, AMY2A, UQCC2, FAR1, ATP6V1C2, KLK4, RPN2, POLR2M, TUBB3, DHX40, TRIM49D2, SH2D1B, TNMD, MEX3C, NR1I3, SPNS1, COQ4, TRUB2, DNALI1, TOPORS, YAE1, PPM1A, ASAH2, ATPAF2, PRKCSH,
HS3ST2, ZNF429, ZNF606-AS1, DCAF15, DUSP22, OR10A5, TEX35, DNAJC12, COL5A2, CAPNS2, CBLN2, MCL1, TMPRSS11D, OR4K15, SLC44A5, KRTAP12-2, BLOC1S3, KLC1, OR4C6, IL24, FBXW8, TMPRSS2, AADACL3, PCDHGB4, PTH1R,
PTHLH, VWA5A, OR1L3, KIRREL2, GIN1, INHBE, WASH8P, SLC35G2, DENND1C, STT3A, CD109, EIF3I, GPR141, MYH10, SPAG1, IVD, MMACHC, ZNF678, NPIPA2, TBC1D3K, TBC1D3E, BCO2, NDUFA7, KDM6A, VN1R2,
F11R, LCE3B, PYDC5, CXCL8, UGT1A8, PCDHA1, CROCC, TAS2R42, ETFRF1, NLRC4, IFT27, CTSW, ATG13, MLIP, ARMCX5-GPRASP2, SLC30A3, OTUD6B, PSME3, MSANTD3, OSBP2, OR2J2, CDK16, METTL13, RNPEPL1, RTF1,
GPR160, RANBP3L, SCRG1, CCDC73, UTS2R, IRGC, SHQ1, OR9I1, OR1A1, SLC2A9, VAC14, OR10G8, FLG, CX3CR1, TMC1, LYPD6B, STRA6, CRB3, SLC9A8, OR4K14, MMP1, FHAD1, GSG1, SELENOF, RRN3,
HTR3E, VWA3A, IREB2, SEMA4B, SNTN, ZNHIT1, MAGIX, PTPMT1, ZNF157, ZNF613, PNRC2, APOBEC2, UBASH3A, BUB1B-PAK6, KRT32, TMPRSS11E, SCCPDH, ZNF705B, UBE4A, NSUN3, DHFR2, CXCL10, TCF7L2, UGT3A1, TOMM34,
OPN4, IL36B, RBM22, KIF17, SEMA3C, ZNF771, GPAT2, SIRPA, GALNT5, TMEM106C, ZNF460, COL26A1, ABHD6, DCBLD1, SNX16, NAA15, KRTAP19-1, LCOR, CNKSR2, SPAM1, PATJ, IFITM10, OR2J3, TRIM22, ZNF527,
DYNLL2, OR5T2, ODF2, PLEKHF2, UBE2U, ERMP1, LRIF1, MYO1B, OR52J3, ZNF84, MICAL2, CCAR1, IL2RB, PPFIA1, FCRL6, DAB2, RAP1B, GFM1, KLK2, SPATC1, ADAM18, RIMKLB, SYDE1, PCSK1, HLA-A,
ERI1, OR4L1, TMPRSS11B, DPY30, ASPSCR1, PLCXD2, PTS, AMIGO2, HHIPL2, DMRTA1, IDO2, ZNF845, NINJ2, RPAP3, STK25, ASB18, AGXT2, SFTPB, PLB1, BAG5, NOX1, CES5A, MTCL3, CFAP65, CKLF,
TK2, ACRV1, LMBR1L, USP17L1, KRTAP9-6, PPP2CB, IMPG1, PRAMEF15, TMEM273, PHF20L1, IFNA13, ZNF716, OR52I2, SMIM5, RBSN, FICD, ZNF33B, ZG16, TNKS2, CCDC91, FAM236A, TRPV3, GTF2I, GALM, ZNF764,
FER1L6, NEDD9, CDK9, SMAD4, ACTN2, OR1M1, OR1J1, LY96, RO60, ATN1, UNC45B, MINDY4B, NELL2, TRIM5, OR56A3, OR4D11, TMEM102, CAPN7, MAFF, PALMD, CNPY3, SULT2A1, SMOX, BRK1, DUXB,
TPSB2, SLC35B1, SPSB2, ARHGEF10, TAF3, TRIM61, ABLIM3, STK4, APOA5, CEACAM16, AZIN1, ACBD6, LHFPL5, ITPR3, LMOD3, APOD, CPA4, OR9A4, LRRCC1, RAMP2, PLPBP, OXNAD1, TALDO1, FAM186A, COL10A1,
TTC24, PCYOX1, CYP4A22, OR2Y1, SPATA31G1, CLCN5, THEMIS2, C2CD5, PLCD4, FAM24A, SLC2A3, ZNF721, LOX, THOC6, MDFIC, TMC7, ENTPD4, TARP, STRADB, IFTAP, KRTAP9-4, TFG, SUPT3H, MPP4, LIMS1,
CHRNA6, TAS2R1, GYPE, OR6C3, OSGIN2, HTN3, PRMT9, CYP2D7, ZNF383, ZNF585B, EFCAB13, MCTS1, OR13J1, P2RY12, NAPEPLD, KCNJ2, PRDX5, PSG8, MTHFD1L, OR2G3, CHI3L1, CEP41, ZNF614, PLOD1, SLITRK5,
CALCB, MGMT, ACMSD, MDFI, TAC3, PSAPL1, OSBPL2, TTC21B, NPS, SNX20, POMGNT1, ZNF41, OPN3, GHITM, OOSP2, IL22, IDS, UVSSA, SLC15A1, ZNF211, RPS4Y2, KRTAP4-12, CELF5, LMOD2, ULBP3,
TPST1, SEC24D, XPNPEP2, ASTL, CELA3A, MFAP2, OR2B6, VBP1, PCCB, GPX4, PVALB, IRAK3, NPNT, RPL15, DAPK2, CYP2S1, OR1B1, HBZ, MGAT5B, SLC5A2, CDKAL1, HAUS4, PHOX2B, ATP10A, RNF10,
CARD16, PAFAH1B1, ZBTB10, SERTM1, KRTAP5-10, OR9H1, DAG1, NUP155, TTF2, NSMCE2, WASHC5, PNPLA3, SNRPC, NPPC, RAB10, WDR18, TMEM109, SGSM1, OR52N1, OR8B4, CD300LB, FREY1, LY6G6F-LY6G6D, TAF11L3, TIMP1,
OR5AR1, GTPBP1, GYPC, RGS21, ANKDD1B, NUMB, KRTAP6-2, ZNF596, PSMD11, MBD3L5, JADE3, CTSH, GNG10, WDR26, OXCT2, TMEM52B, TMEM252, FGF1, DEFB105B, UBE3C, CABLES1, ELK4, OR7C2, MMP3, SCGB1D1,
TRAK2, OR4C12, KRTAP9-7, TGM7, MAST2, IQCF2, LIMS3, PTP4A1, OR4A16, RELT, PRDM1, MAGEA8, CPA6, MT1HL1, NQO2, GNA15, MAN2B1, WDR83, KLHDC8B, CHIA, ZAN, AFG3L2, VN1R5, WDR90, VPS25,
BTBD16, DROSHA, SIRPG, APOBEC3C, TMEM198, S100P, POLR1H, MAPK8IP1, ABHD16A, SERPINH1, SSX1, RNF133, CHRM5, KLHL5, AKAP14, TMPRSS13, CLEC4M, C1QTNF9, INSIG1, CRISP3, MRAS, NSUN6, SLC10A4, AMPD3, SMCP,
CKS1B, SHC1, TPCN1, DRC10, FMNL1, CLDN12, ST3GAL4, OR6C76, COA4, KGD4, SPMIP11, CDC20B, VIL1, EEIG2, UBE2Z, PLEKHG7, SPANXB1, TIMM10, LRIT3, HMHB1, OR51G2, TAS2R10, SNRPA, MYOZ3, SPINT4,
AURKC, TAFAZZIN, ZWINT, RNASEH2A, TECTB, LCE2A, TOB1, IFI27L2, PINLYP, OR5D16, CDC14A, TRPC6, OR8K5, ENTREP1, BLOC1S2, MRLN, CATSPERT, NHLH2, CMPK1, CCDC187, P2RY13, OSBPL10, GRAMD1C, GID8, SEPHS2,
DSG3, ANGPT1, INSL4, POU5F1B, ABCB4, TACC2, SAMD9L, DEFB108B, SLC9C2, SLAMF7, GDPD2, IFITM2, GZMA, PAFAH2, IFT88, S1PR4, LRIG3, PCDHGA4, CHCT1, GNE, HSPA14, MSANTD7, CDNF, PRKAR1A, PSMD14,
ADGRE2, CEP44, TAF9, AK6, UGT1A7, PIK3R6, PCMT1, CDSN, USH1C, ZNF302, SCGB2B2, CLEC4C, VWA2, TGM3, TAF11L14, KRT79, TRIB3, CEP295, OR2F2, OR10AC1, OR2AK2, JCHAIN, DCTN6, PPP2R2B, COL28A1,
NAPSA, NCOA3, CEMIP2, INPP1, MRGPRX1, CDH18, SPACA3, NCAN, EPC2, NBDY, CELA1, ERVV-2, FARP1, NICN1, CDYL, ZNF3, NUDT19, CTCF, CALHM4, TCEAL4, CYP4V2, GSTK1, OR11H6, NFIA, CALU,
DPYD, RHOBTB3, LGALS3, CCDC159, AP3S1, CDK7, WNT5B, ASAH1, MAGEB18, DEFB131A, SELE, NOX5, RGS18, ADCY10, RFX3, CLDN25, TLDC2, DEFB116, BTN3A3, UTP3, MYRFL, SLC35F2, RAB39A, EIF1AY, VXN,
COPS2, DNAJB9, ZNF486, OR2T10, PRDX2, THSD8, NSA2, OR6P1, OMD, CLIC5, ABRACL, PABPN1, BZW2, MYADML2, GABRA2, ERICH3, SV2B, HPX, TSG101, TRPV1, MYO3B, SPEM2, TAS2R60, PKD2L2, ANKHD1-EIF4EBP3,
OR1K1, DEFB125, ATP1B4, CMTM8, MRGPRX4, FYCO1, OR4F6, STRIT1, KRTAP20-1, SCART1, KIAA1210, PFN1, ING3, RPL10L, RBM34, YJU2B, UGT2B7, PRR32, CD160, MLPH, ADGRL2, DPP9, BCR, CLCA4, SLC45A2,
BPGM, SPDYE16, RASSF6, LCP2, SLC6A17, ABCB11, OR1E1, OR5P2, MATN1, GSPT2, PBOV1, SCGB2A1, GSTM4, CSF2RA, NEU4, PLD3, OR10A7, SERP1, CASP4, SLC22A16, TNF, ALAS2, GPN2, USP17L22, USP17L20,
ZNF83, ZNF800, LEFTY1, UGT2B4, MBOAT4, TCHH, TRIM56, ZBBX, MBL2, HAL, RGS9BP, MTNR1B, SLC28A2, IL34, EVI2B, GYS2, FOXR2, SPANXA2, SPTLC3, GNPAT, FSAF1, NECTIN4, XCL1, SYK, TCN1,
CEACAM8, GBP6, PSMC1, DNAJB6, SHBG, DNASE2B, ZNF664, TMC3, MATN3, OR4N5, SULT1A4, CLEC6A, OR51B2, RPS27L, KRTAP22-1, OR5A1, DEFB104B, LGSN, OR5T1, ZNF559, EPHA3, CHRNB1, IFNK, SLC22A13, ARL14,
NIPA1, CNOT9, GUCY1A1, RAP2C, CD226, VSX2, MYLK, ZNF783, SLC46A3, KIF21A, IFIT1, FBXO28, PAPPA, KRT40, TCF3, SPATA31F1, CELA2B, ERCC6L2, DOP1A, DEUP1, CD80, KIR2DL4, FXYD1, MYH16, PLEKHM3,
MMEL1, USP17L30, USP17L28, USP17L23, USP17L5, USP17L29, USP17L26, USP17L27, USP17L24, USP17L25, USP17L17, USP17L15, USP17L13, USP17L11, USP17L18, CENATAC, ECSIT, MFN1, HTR2C, TIPE3, QSOX1, PGC, PMP2, KRT77, RINL,
ING4, UGT1A10, PDIK1L, LRRIQ3, FPGT, SLC25A12, METAP1D, HNRNPA1L3, EPGN, ANXA1, EIF1AX, FFAR1, SLC52A3, GRM1, DUSP8, ESYT2, PKN1, DDX10, ZNF367, ZBTB21, TEAD1, ARG2, ANAPC10, IRF2-DT, ZC3H4,
CCM2, TBC1D25, PDE7A, RRP1B, FAHD2B, ABCE1, HAUS5, PPP1R2C, DDX51, NOC4L, NSMF, MED29, PAF1, VPS37B, STX12, FAM187B, RALGAPA1, RNF166, CTU2, OR2M5, OTUD7A, RHOQ, RCVRN, AASDH, DXO,
CHEK2, OR51T1, CMIP, RBM42, UGGT2, RAD23A, NEDD1, TGIF2LY, TGIF2LX, FAM151A, MGLL, DUSP16, H2AB2, SLITRK6, CLTB, LGR5, NME1-NME2, MVK, PURB, CLEC2D, RAB11FIP3, NME1, CAPN11, CIC, OGDH,
ACTR1B, PHF24, WASF2, ZNF543, SND1, PABPC1L2A, SLC9A1, NOL4, EGLN2, ADAM30, ATP6V0A1, MAP3K10, TMEM128, RAB30, TCEANC, CDC25C, ARRDC4, SLC25A37, ZNF25, BEND6, PIDD1, PLAU, EBF4, NDUFB6, MAGEA9,
KIAA0319L, RTL6, CDKL1, UBE2S, TRMO, FMR1NB, TAS2R38, SLC49A4, WDR82, PCSK6, HOMER1, GPBP1, NDUFA11, THOC1, ACTL7A, CLU, CTC1, ATP5MC1, CMSS1, ZNF511-PRAP1, SPINT2, RANBP6, KRTAP8-1, RNPS1, ABI2,
WARS2, ZNF501, IP6K3, FAM174A, PWP1, CGB2, RPP14, HTD2, IL13RA2, AGBL1, CEACAM18, CPA5, ORMDL3, LAMA4, TGIF1, MORN3, SLC12A5, MYCBPAP, VPREB1, IGBP1, FSCN1, PTPRA, BLTP1, OR51B6, ZNF593,
ZNF735, KLHDC7A, HPCAL1, DGCR6L, MYNN, GIMAP4, ATAD3B, SMLR1, KLHL41, APLP2, LARP7, LAP3, TIMM10B, ARFIP2, GPATCH2L, DCLK1, PLK4, ALDH18A1, OR56A4, ZAR1L, MAS1L, ATAT1, GLMN, GOLGA8B, DRICH1,
RAB5IF, CCR7, MRPL54, OR4E1, CRYBB3, OR3A1, TRA2B, RIC8B, LIAS, RPL9, PIWIL3, RSPH1, ITPRIPL1, CALD1, TMT1B, RPSA, ILRUN, CDK10, HAT1, LRRN3, PICALM, ERLIN2, DMXL1, ZNF513, PNPLA2,
PPP1R27, CCL4L2, CSF2RB, PDHA1, ETS2, PPP2CA, SIDT2, GALR3, METTL1, STMND1, NDUFV2, ZNG1A, DPP6, PYY, NAGS, PARP11, RALA, CXXC5, UBALD2, CTRB1, XKR6, CADPS2, GLIPR1L2, PDE4A, GGPS1,
TBCCD1, KRT33B, ALLC, ZNF830, GTF2IRD2B, POLG2, PHACTR1, TEKT5, SPRR1A, DCTN3, OR8G3, SLC25A45, FSCB, DMKN, SNRPE, HKDC1, CXCL16, CPNE6, FILIP1, RHAG, DDX19A, DHX36, DDX28, PKP4, MTMR2,
NCOR1, FARSA, GOLGA6L2, KRTAP20-3, PLEKHA8, PRKCB, PXYLP1, AJAP1, ISY1-RAB43, ABCF3, MTHFD2L, SDC2, ARL6IP1, PGBD4, FAM131A, HSD17B10, MNDA, ENDOG, SPTBN5, PLEKHM2, TEX44, FAM161B, PPA2, GARIN3, ANAPC16,
RPL26L1, SERPINE1, MCM7, SMCHD1, SCN3B, NR5A2, TMEM9, HCAR3, HCAR2, PPP6R3, SLC25A52, IL7R, OR5L1, APOBEC1, ABI1, TSC22D2, CUBN, RFFL, OR8B2, ZNF426, SARNP, MBLAC1, FEZF2, KCNJ1, PI16,
ZDHHC7, FAM124B, IKZF3, ZC3H18, BNIP3L, PANX3, CNOT10, MYOF, OR1L4, H2BC13, PRIM2, RIN1, OR1J4, PCDHB6, CD4, CREB5, PTGFR, DCDC2, MYH4, FDX2, NAP1L5, DEFB119, PDE7B, SPHK2, RPL18
